# Non-receptor tyrosine kinases

Organism: Homo sapiens
Source: HGNC gene groups

Non-receptor tyrosine kinases (nRTKs) are cytoplasmic enzymes that are responsible for catalysing the transfer of a phosphate group from a nucleoside triphosphate donor, such as ATP, to tyrosine residues in proteins. Non-receptor tyrosine kinases are a subgroup of protein family tyrosine kinases, enzymes that can transfer the phosphate group from ATP to a tyrosine residue of a protein (phosphorylation). These enzymes regulate many cellular functions by switching on or switching off other enzymes in a cell.  Unlike the receptor tyrosine kinases (RTKs), the second subgroup of tyrosine kinases, the non-receptor tyrosine kinases are cytoplasmic enzymes. Thirty-two non-receptor tyrosine kinases have been identified in human cells ( EC 2.7.10.2 ). Non-receptor tyrosine kinases regulate cell growth, proliferation, differentiation, adhesion, migration and apoptosis, and they are critical components in the regulation of the immune system. References: PMID:9140060.

Src family tyrosine kinases (9):
SRC, LCK, FYN, FGR, LYN, FRK, BLK, HCK, YES1

Tec family tyrosine kinases (5):
ITK, TEC, BTK, TXK, BMX

Jak family tyrosine kinases (JAK) (4):
JAK1, JAK2, JAK3, TYK2

Csk family tyrosine kinases (2):
MATK, CSK

Fes family tyrosine kinases (2):
FER, FES

Abl family tyrosine kinases (ABL) (2):
ABL1, ABL2

Syk family tyrosine kinases (2):
- SYK (spleen associated tyrosine kinase)
- ZAP70 (zeta chain of T cell receptor associated protein kinase 70)

TNK family tyrosine kinases (2):
TNK2, TNK1

PTK2 family tyrosine kinases (2):
PTK2, PTK2B

PTK6 family tyrosine kinases (2):
PTK6, SRMS

Identifier: HGNC group 1458
Child terms with annotated genes: Src family tyrosine kinases (9); Tec family tyrosine kinases (5); Jak family tyrosine kinases (JAK) (4); Csk family tyrosine kinases (2); Fes family tyrosine kinases (2); Abl family tyrosine kinases (ABL) (2); Syk family tyrosine kinases (2); TNK family tyrosine kinases (2); PTK2 family tyrosine kinases (2); PTK6 family tyrosine kinases (2)
